# PD226663

Organism: Homo sapiens
Source: Probes & Drugs

Targets (4):
- ALDH1A1 (aldehyde dehydrogenase 1 family member A1): biochemical pActivity 4.4
- FFP: biochemical pActivity 4.25
- HSD17B10 (hydroxysteroid 17-beta dehydrogenase 10): biochemical pActivity 5.4
- MAPT (microtubule associated protein tau): biochemical pActivity 4.45
